Organism: Homo sapiens
Source: Probes & Drugs

Targets (4):
- LEF: biochemical pActivity 5.0
- HSD17B10 (hydroxysteroid 17-beta dehydrogenase 10): biochemical pActivity 5.2
- TSHR (thyroid stimulating hormone receptor): biochemical pActivity 4.8
- RECQL (RecQ like helicase): biochemical pActivity 6.0

Compound: PD231863
